Disease: diffuse astrocytoma, MYB- or MYBL1-altered
Species: Rattus norvegicus
Database: Rat Genome Database disease ontology annotations
Description: A diffuse astrocytoma that is a diffusely infiltrative astroglial neoplasm composed of monomorphic cells with genetic alterations in MYB or MYBL1.
Identifier: DOID:0081279
Parent terms: is a diffuse astrocytoma
Evidence codes: ISO sequence orthology

Genes annotated directly (1):
- Nf1 (neurofibromin 1): ISO from ClinVar PMID:12509763
